Organism: Homo sapiens
Source: Human Reference Atlas ASCT+B tables
Organ: spleen
References: https://doi.org/10.1046/j.1365-2567.1997.00328.x; https://doi.org/10.1182/blood.2020005351

Protein markers (1):
- CD235a+

Cell type: Erythrocytes, spleen
Located in: Splenic Cord; Perifollicular Zone
